Gene set: PMC2707511 F6
Species: Homo sapiens
Database: Enrichr library PFOCR Pathways 2023
Study: PMC2707511
Set type: genes read from a pathway figure of a published paper
Resource: https://pfocr.wikipathways.org/

Genes (9):
- BRCA1 (BRCA1 DNA repair associated)
- EME1 (essential meiotic structure-specific endonuclease 1)
- ERCC1 (ERCC excision repair 1, endonuclease non-catalytic subunit)
- MDC1 (mediator of DNA damage checkpoint 1)
- MRE11 (MRE11 double strand break repair nuclease)
- MUS81 (MUS81 structure-specific endonuclease subunit)
- PARP1 (poly(ADP-ribose) polymerase 1)
- RAD50 (RAD50 double strand break repair protein)
- TDP1 (tyrosyl-DNA phosphodiesterase 1)
